HSPH1 (Homo sapiens): relations recorded in MSigDB transcription factor motif sets

HSPH1 has its expression controlled by ELK1; GABPA; GABPB1; GABPB2; HSF1; HSF2; LEF1; MAX; MYC; SP1; ZIC2.